Disease: speech disorder
Species: Rattus norvegicus
Database: Alliance of Genome Resources disease annotations
Description: A communication disorder that involves difficulty with the act of speech production.
Identifier: DOID:92
Synonyms: aprosodia; Aprosodic Speech; cluttering; dysglossia; dyslalia; rhinolalia
Parent terms: is a communication disorder
Child terms with annotated genes: AGAT deficiency (1); neurodevelopmental disorder with microcephaly, absent speech, and hypotonia (1); neurodevelopmental disorder with hypotonia, stereotypic hand movements, and impaired language (1); neurodevelopmental disorder with speech impairment and dysmorphic facies (2); Popov-Chang syndrome (1); neurodevelopmental disorder with growth impairment, quadriparesis, and poor or absent speech (1); progressive ataxia absent speech neurodevelopmental disorder with poor growth and dysmorphic facies (1); Vissers-Bodmer syndrome (1); speech-language disorder-1 (1); articulation disorder (5); mutism (1)
Evidence codes: IEA electronic annotation

Associated genes (6):
- Gnai1 (G protein subunit alpha i1): implicated via orthology, IEA based on GNAI1 (Hsa)
- Madd (MAP-kinase activating death domain): implicated via orthology, IEA based on MADD (Hsa)
- Ntng2 (netrin G2): implicated via orthology, IEA based on NTNG2 (Hsa)
- Thumpd1 (THUMP domain 1 NAT10 acetyltransferase adaptor): implicated via orthology, IEA based on THUMPD1 (Hsa)
- Tnrc6b (trinucleotide repeat containing adaptor 6B): implicated via orthology, IEA based on TNRC6B (Hsa)
- Zfp142 (zinc finger protein 142): implicated via orthology, IEA based on ZNF142 (Hsa)

Further genes annotated to more specific terms (14):
Ap4e1, Cnot1, Cntnap2, F5, Flvcr1, Foxp2, Gatm, Inpp4a, Mef2c, Polg, Sel1l, Setd1a, Setd1b, Ywhaz
